Gene set: regulation of transcription elongation from RNA polymerase II promoter (GO:0034243)
Species: Danio rerio
Database: FishEnrichr library GO Biological Process 2018
Set type: genes annotated to a Gene Ontology biological process

Genes (20):
brd4, gtf2f2a, cdk9, rnf8, paf1, leo1, eloca, gtf2f2b, recql5, supt5h, trim33, nelfb, cdk13, supt6h, rnf168, cdc73, supt16h, elocb, cdk12, skic8
